GO term: lymphatic endothelial cell fate commitment
Species: Canis lupus familiaris
Database: Gene Ontology annotations
Description: The commitment of a venous blood vessel endothelial cell to a lymphatic endothelial cell fate and its capacity to differentiate into a lymphatic endothelial cell.
Identifier: GO:0060838
Parent terms: is a endothelial cell fate commitment; part of lymphatic endothelial cell differentiation
Aspect: biological process
Evidence codes: IEA electronic annotation; ISS sequence or structural similarity

Genes annotated directly (2):
- PROX1 (prospero homeobox 1): involved in, IEA
- PDPN (podoplanin): involved in, ISS
